microRNA set: mir-425
Organism: Rattus norvegicus
Source: miEAA, miRBase Family precursor

microRNAs (1):
- rno-mir-425
